Organism: Mus musculus
Source: miEAA, miRPathDB GO Molecular function mature

microRNAs (2):
- mmu-miR-3074-1-3p
- mmu-miR-875-5p

microRNA set: neuropeptide receptor binding
